Organism: Homo sapiens
Source: miEAA, GO Annotations mature

microRNAs (2):
hsa-miR-193a-3p, hsa-miR-34a-5p

microRNA set: DNA damage response (GO:0006974)
